Organism: Homo sapiens
Source: GTRD 20.06
Method: at least one ChIP-seq meta-cluster of the factor in the promoter, -1000 to +100 bp from the transcription start site

Bound genes (205):
ABHD12, AC007250.1, AC008443.4, AC105105.1, AC109454.2, AC124276.1, ADGRG4, ADGRL1, ADRB1, AFDN, AGPAT2, AL353708.1, AL358472.3, AL627171.1, ALG12, ANKRD52, AP2A2, ARID1B, ATP7B, BARX1, BARX1-DT, BAZ2A, BPGM, C11orf68, C2orf92,
CC2D2A, CCSER2, CCT3, CEBPA, CEBPA-DT, CENPU, CEP350, CEP55, CFAP61, CLNS1A, CMPK1P2, COMMD9, CRELD2, CSNK1G2, CSNK1G2-AS1, CYMP, DAP, DAP-DT, DCAF4, DDHD1, DIXDC1, DPY19L2P2, DRAP1, DYNC1LI2, DYNC1LI2-DT,
EFCAB5, EFCAB7, EMG1, EMG1-1, ENSG00000124224, ENSG00000145391, ENSG00000196295, ENSG00000197182, ENSG00000218676, ENSG00000227233, ENSG00000228593, ENSG00000231933, ENSG00000235790, ENSG00000241990, ENSG00000242960, ENSG00000249572, ENSG00000256081, ENSG00000256379, ENSG00000256566, ENSG00000257327, ENSG00000258285, ENSG00000259632, ENSG00000260235, ENSG00000262222, ENSG00000263146,
ENSG00000264538, ENSG00000271499, ENSG00000271587, ENSG00000274836, ENSG00000281332, ENSG00000283256, FABP5P3, FAM111A-DT, FANCL, FBXO9, FIGNL1, GARS1, GGA2, GOLGA5, HMGN2, HMHB1, HSD17B12, IBA57, IBA57-DT, IBTK, IGF2BP2-AS1, IGFL2, IL17RD, INO80E, INTS10,
ITPRIPL2, KCNG2, KCTD15, KMT2C, LINC01089, LINC01558, LINC02432, LOC100289091, LOC100422399, LOC101927609, LRBA, LRIG3, LRIG3-DT, MATN2, MCRIP2, MED12L, METTL21A, MGRN1, MINAR2, MLLT6, MMEL1, MTRR, N4BP3, NAIF1, NAPEPLD,
NOTUM, NSFL1C, NT5DC3, NUDT3, OPN5, PAICS, PEF1, PER3, PHB2, PIAS4, PIK3R4, PIM3, PLK1, POLR1A, PPAT, PPP1R15A, PXK, QNG1, RAB11FIP5, RAB22A, RBM17, RBM6, RESF1, RFWD3, RGS12,
RHOF, RNA5SP18, RNU6-1226P, RNU6-194P, RNU6-626P, RNU6-800P, RPL19P2, RUFY1, SAC3D1, SALL3, SCN9A, SEM1, SH2D4A, SHC3, SHCBP1, SLC25A25, SLC25A45, SLC39A14, SMARCD2, SP3, SPATS2, STARD10, TACC2, TAOK3, TARS1,
TBC1D12, TBC1D16, TBCK, TBXA2R, TESC, TM2D1, TMEM41A, TMEM44, TMPO, TMPOP2, TNFRSF17, TRIM67, TRIM7, U62317.3, UQCC1, USP8, VPS4A, VPS9D1, WIPF2, WTIP, ZKSCAN2, ZKSCAN2-DT, ZMYND11, ZNF276, ZNF337-AS1,
ZNF343, ZNF362, ZNF394, ZNF514, ZP2

Factor: ZNF677 (zinc finger protein 677)
